CABP5 (Homo sapiens): relations recorded in MSigDB transcription factor motif sets

CABP5 has its expression controlled by IL10; MEIS1; PITX2; TGIF1.